# hypotaurine monooxygenase activity

Organism: Xenopus laevis
Source: Gene Ontology annotations
Aspect: molecular function
Evidence codes: IEA electronic annotation

Catalysis of the reaction: H+ + hypotaurine + NADPH + O2 = H2O + NADP+ + taurine.

Genes annotated directly (1):
- fmo3.L (flavin containing dimethylaniline monoxygenase 3 L homeolog): enables, IEA

Identifier: GO:0047822
Synonyms: hypotaurine dehydrogenase activity
Parent terms: is a oxidoreductase activity, acting on paired donors, with incorporation or reduction of molecular oxygen, NAD(P)H as one donor, and incorporation of one atom of oxygen
